# GATAD2A (GATA zinc finger domain containing 2A)

Organism: Homo sapiens
Source: ChEA3 tissue library, colon
Content: genes co-expressed with the factor in samples of this tissue

Co-expressed genes (300):
SRXN1, USP17L4, SBSN, LYPD3, GCLC, USP17L1, AREG, KLHL21, CTSV, CYSRT1, CGB8, VGF, LAMC2, GAST, KCTD5, RDH8, IL17C, ODC1, SPAG9, RP11-1195F20.7, ATP5MC1P1, LAMA3, ARC, RMC1, RNF224,
EBLN1, TUBB2A, OSGIN2, KLHL40, CXorf51A, ZKSCAN5, ZSCAN5B, TYW1B, LRWD1, USP9X, BAIAP2, CGB5, PORCN, GGTA2P, FAM220A, AGTPBP1, SOX8, CLU, HOMER1, TNFSF9, RGS9BP, MKNK2, TUBB2BP1, TIMP1, SDC4,
STRA8, POR, H1-6, TMEM270, UBE4A, SGMS2, RNF40, RCOR1, MAFA, TMEM41B, GPRIN1, TCEA1P1, LMNA, RAET1L, LGALS7B, CAMSAP1, SUN1, TMPRSS9, TUBB3, RABEP1, AP2A1, CCDC87, GCK, IFRD1, GPATCH11,
LHB, PITRM1, MFSD12, KIDINS220, CBARP, TRIM35, PRDX1, YKT6, PGPEP1L, WIPI2, SIRT1, SAR1A, ANXA1, SRP54, SBNO1, ACTG1, SERPINB1, LRRC20, GCC1, HOMER2P1, ZNF165, ELOVL3, PPFIA1, UBN1, MARK3,
CGB3, CD164L2, ZNF212, ALKBH5, CCK, CASTOR2, GOLGA8CP, PPM1J, AXIN1, RNF20, KLC3, SPEF1, FGF22, CTB-60B18.6, TFIP11, STX1A, CLIP2, AP3D1, MED20, INTS1, CLBA1, SND1, RARS1, HABP4, CATSPERQ,
RP5-850E9.3, SNRNP48, DNAJC6, POLR2B, TXNRD1, SDE2, DYNLL2, RP11-298A10.1, C19orf81, PIGH, RIPK1, SGPP1, MOAP1, PRPF4, GJB2, NOMO1, ELOF1, RP11-466G12.2, WNT9A, FAM222A, TSPAN17, ACTBL2, TNFRSF10B, PITHD1, MICU1,
HK1, VPS18, CAMK2N2, ASB6, OSBPL8, UBE3C, HOMER2P2, FGFRL1, CTB-60B18.15, WDCP, BICD2, RP11-465B22.3, SLC39A14, EXOC8, TUBB4B, WDR47, KPNA4, ATG16L1, KIF3A, TCHHL1, APMAP, SETD3, KLF14, ASNSP1, MEX3D,
ELK2BP, DDIT3, LMTK2, NOP9, LSG1, CRK, INTS5, MAP3K9, DNAJC1, SBF1, UNC45A, SAMD15, UAP1L1, ULBP1, CDK5, ESS2, HEATR5A, SEPTIN10, CIAO1, SNIP1, ASNS, EIF2S1, ADNP2, ZNF860, STYX,
SPTAN1, ASMTL, ZNF815P, ZNF77, SAXO2, SMARCD3, SLBP, PARD6B, ANKRD24, EDC4, CCNB3, TOX4, KRT27, LAMP1, SLC39A3, DNAJC5, FBXO33, STEEP1, RIPK4, PI4K2A, PDPK1, MATCAP2, SEC24C, STIMATE, DISP3,
ELP1, EFCAB9, CDC14B, ZSCAN21, IPPK, NUP98, ANXA2, ULBP3, SQSTM1, APEH, SOAT1, PFKP, ADPRHL1, EZR, MFAP3L, LMBR1, NOC2L, TPT1, ARL13B, PPL, AC138035.3, MEMO1P1, IPO13, RP11-863K10.4, RP11-577H5.5,
ACAP2, SFR1, CBX8, ZNF473, IER3, EIF4A3, ATP6V1D, CCDC85C, HESX1, EVI5L, RP11-114H24.2, PHRF1, AC008265.2, CTSB, ADAM17, H1-0, TAFA3, ARMC1, ATG2A, CTB-50L17.10, FAM3C, CGB7, RFC1, UBE2O, MAP2K3,
ZNF12, MAPK1, SOCS7, AK3P3, RNF4, ZNF184, SS18L1, HOXA1, PHTF2, ZNF878, KDM1B, ARID3C, ZNF890P, ERCC2, GTF2F2, EEF2, CICP23, MUL1, PKM, USP19, ODF2, PPP2R5D, SKIC2, SMIM21, VPS37D
